Phenotype: Cleft vertebral arch
Species: Homo sapiens
Database: Human Phenotype Ontology gene annotations
Description: A discontinuity of the vertebral arch, i.e., of the posterior part of a vertebra.
Identifier: HP:0004616
Parent terms: is a Vertebral arch anomaly

Genes with this phenotype in their diseases (1):
- RNU4ATAC (RNA, U4atac small nuclear): microcephalic osteodysplastic primordial dwarfism type I (OMIM:210710)
